Neoplasm Recurrence, Local
Homo sapiens, DisGeNET, curated associations

UMLS: C0027643
Class: Neoplastic Process

Associated genes (39):
- ALK (ALK receptor tyrosine kinase): score 0.30; CTD; 1 papers
- KLK3 (kallikrein related peptidase 3): score 0.30; CTD; 1 papers
- AR (androgen receptor): score 0.30; CTD; 1 papers
- CLDN4 (claudin 4): score 0.30; CTD; 1 papers
- DNMT3A (DNA methyltransferase 3 alpha): score 0.30; CTD; 1 papers
- EGFR (epidermal growth factor receptor): score 0.30; CTD; 2 papers
- ERBB2 (erb-b2 receptor tyrosine kinase 2): score 0.30; CTD; 1 papers
- ESR1 (estrogen receptor 1): score 0.30; CTD; 1 papers
- GNAI2 (G protein subunit alpha i2): score 0.30; CTD; 1 papers
- H2AX (H2A.X variant histone): score 0.30; CTD; 1 papers
- HOXA9 (homeobox A9): score 0.30; CTD; 1 papers
- IDH1 (isocitrate dehydrogenase (NADP(+)) 1): score 0.30; CTD; 1 papers
- IDH2 (isocitrate dehydrogenase (NADP(+)) 2): score 0.30; CTD; 1 papers
- IDO1 (indoleamine 2,3-dioxygenase 1): score 0.30; CTD; 1 papers
- ISL1 (ISL LIM homeobox 1): score 0.30; CTD; 1 papers
- KIT (KIT proto-oncogene, receptor tyrosine kinase): score 0.30; CTD; 1 papers
- CXCL9 (C-X-C motif chemokine ligand 9): score 0.30; CTD; 1 papers
- NBN (nibrin): score 0.30; CTD; 1 papers
- YBX1 (Y-box binding protein 1): score 0.30; CTD; 1 papers
- PITX3 (paired like homeodomain 3): score 0.30; CTD; 1 papers
- PLAU (plasminogen activator, urokinase): score 0.30; CTD; 1 papers
- PTGS2 (prostaglandin-endoperoxide synthase 2): score 0.30; CTD; 1 papers
- SOX2 (SRY-box transcription factor 2): score 0.30; CTD; 1 papers
- TPD52 (tumor protein D52): score 0.30; CTD; 1 papers
- TYMS (thymidylate synthetase): score 0.30; CTD; 1 papers
- VEGFA (vascular endothelial growth factor A): score 0.30; CTD; 1 papers
- WNT10B (Wnt family member 10B): score 0.30; CTD; 1 papers
- YWHAZ (tyrosine 3-monooxygenase/tryptophan 5-monooxygenase activation protein zeta): score 0.30; CTD; 1 papers
- LTBP4 (latent transforming growth factor beta binding protein 4): score 0.30; CTD; 1 papers
- TLK1 (tousled like kinase 1): score 0.30; CTD; 1 papers
- ITSN2 (intersectin 2): score 0.30; CTD; 1 papers
- TET2 (tet methylcytosine dioxygenase 2): score 0.30; CTD; 1 papers
- LIMD2 (LIM domain containing 2): score 0.30; CTD; 1 papers
- CHST14 (carbohydrate sulfotransferase 14): score 0.30; CTD; 1 papers
- PAQR4 (progestin and adipoQ receptor family member 4): score 0.30; CTD; 1 papers
- CREB3L4 (cAMP responsive element binding protein 3 like 4): score 0.30; CTD; 1 papers
- ASXL1 (ASXL transcriptional regulator 1): score 0.30; CTD; 1 papers
- MIR146B (microRNA 146b): score 0.30; CTD; 1 papers
- HOTAIR (HOX transcript antisense RNA): score 0.30; CTD; 1 papers
